Disease: mantle cell lymphoma
Species: Xenopus laevis
Database: Alliance of Genome Resources disease annotations
Description: A B-cell lymphocytic neoplasm due to CD5 positive antigen-naive pregerminal center B-cell within the mantle zone that surrounds normal germinal center follicles.
Identifier: DOID:0050746
Synonyms: Centrocytic Small-Cell Lymphoma; centrocytic small-cell lymphomas; Diffuse Lymphocytic Lymphoma, Poorly Differentiated; Lymphoma, Lymphocytic, Diffuse, Intermediate Differentiated; Lymphoma, Lymphocytic, Intermediate; Mantle-Cell Lymphomas
Parent terms: is a B-cell lymphoma
Evidence codes: IEA electronic annotation

Associated genes (6):
- btk.L (Bruton tyrosine kinase L homeolog): implicated via orthology, IEA based on BTK (Hsa)
- ccdc50.L (coiled-coil domain containing 50 L homeolog): implicated via orthology, IEA based on CCDC50 (Hsa)
- ccdc50.S (coiled-coil domain containing 50 S homeolog): implicated via orthology, IEA based on CCDC50 (Hsa)
- ccnd1.L (cyclin D1 L homeolog): marker via orthology, IEA based on CCND1 (Hsa)
- ccnd1.S (cyclin D1 S homeolog): marker via orthology, IEA based on CCND1 (Hsa)
- cd79b.L (CD79b molecule L homeolog): marker via orthology, IEA based on CD79B (Hsa)
